protein serine/threonine kinase activator activity
Homo sapiens, miEAA, miRPathDB GO Molecular function mature

microRNAs (19):
hsa-let-7c-3p, hsa-miR-1246, hsa-miR-1276, hsa-miR-133b, hsa-miR-181b-5p, hsa-miR-1915-5p, hsa-miR-196b-5p, hsa-miR-27a-3p, hsa-miR-27b-3p, hsa-miR-29b-3p, hsa-miR-3115, hsa-miR-3162-3p, hsa-miR-3191-5p, hsa-miR-422a, hsa-miR-4304, hsa-miR-490-5p, hsa-miR-548a-3p, hsa-miR-548ar-3p, hsa-miR-548e-3p
